gata2
Homo sapiens, Harmonizome dataset GeneRIF Biological Term Annotations

GATA binding protein 2. This gene encodes a member of the GATA family of zinc-finger transcription factors that are named for the consensus nucleotide sequence they bind in the promoter regions of target genes. The encoded protein plays an essential role in regulating transcription of genes involved in the development and proliferation of hematopoietic and endocrine cell lineages. Alternative splicing results in multiple transcript variants.[provided by RefSeq, Mar 2009] (NCBI Entrez Gene Database, 2624)

Set type: biological term
Association: gene-biological term associations from literature-supported statements describing functions of genes
Measurement: association by literature curation

Genes (45):
ADH1A, AKT1, AR, ASXL1, CDH6, CEBPA, CIITA, CXCL12, DOCK8, ECE1, FCER2, FOS, GATA1, GATA2, GATA6, HBG1, HOXB4, IKZF1, IL33R, IRF8, JUN, KAT2B, KRAS, LMO2, MECOM,
MIR23A, MIR24-2, MIR27A, NCAM1, NFYA, NOS3, NRP2, PIAS4, PPARG, PTEN, PTPN11, RUNX1, SIRT3, SMAD6, SON, SPI1, TET2, WT1, ZBTB16, ZBTB32
